Gene list: ryr1
Species: Homo sapiens
Database: Harmonizome dataset GeneRIF Biological Term Annotations
Description: ryanodine receptor 1 (skeletal). This gene encodes a ryanodine receptor found in skeletal muscle. The encoded protein functions as a calcium release channel in the sarcoplasmic reticulum but also serves to connect the sarcoplasmic reticulum and transverse tubule. Mutations in this gene are associated with malignant hyperthermia susceptibility, central core disease, and minicore myopathy with external ophthalmoplegia. Alternatively spliced transcripts encoding different isoforms have been described. [provided by RefSeq, Jul 2008] (NCBI Entrez Gene Database, 6261)
Set type: biological term
Association: gene-biological term associations from literature-supported statements describing functions of genes
Measurement: association by literature curation

Genes (17):
CACNA1C, CACNA1S, CASQ2, CAV1, CAV3, CD38, CHERP, FKBP1A, ITPR1, ITPR3, QDPR, RYR1, RYR2, RYR3, SELENON, SPRY2, TRPC3
